Phenotype: midbrain-hindbrain boundary development
Species: Danio rerio
Database: ZFIN single-gene phenotypes, by affected structure or process
Description: The process whose specific outcome is the progression of the midbrain-hindbrain boundary over time, from its formation to the mature structure. The midbrain-hindbrain domain of the embryonic brain is comprised of the mesencephalic vesicle and the first rhombencephalic vesicle at early somitogenesis stages.
Identifier: GO:0030917
Synonyms: isthmic organizer development; isthmomesencephalic boundary development; isthmus development; MHB development; midbrain-hindbrain orgainizer development
Parent terms: is a animal gross anatomical part developmental process; part of brain development; part of rostrocaudal neural tube patterning
Child terms with annotated genes: midbrain-hindbrain boundary initiation (1); midbrain-hindbrain boundary morphogenesis (14); midbrain-hindbrain boundary maturation (1)
Aspect: biological process

Genes whose perturbation gives this phenotype (13):
- agrn (agrin): (disrupted) WT + MO1-agrn ZDB-PUB-061205-2
- dicer1 (dicer 1, ribonuclease III): (disrupted) dicer1<hu715/hu715> ZDB-PUB-110701-1
- f2 (coagulation factor II, thrombin): (disrupted) WT + MO1-f2 ZDB-PUB-090518-21
- fgf16 (fibroblast growth factor 16): (disrupted) WT + MO1-fgf16 ZDB-PUB-141031-2; (disrupted) WT + MO2-fgf16 ZDB-PUB-141031-2
- fgf22 (fibroblast growth factor 22): (disrupted) WT + MO2-fgf22 ZDB-PUB-130710-39; (disrupted) WT + MO1-fgf22 + MO4-tp53 ZDB-PUB-130710-39; (disrupted) WT + MO1-fgf22 ZDB-PUB-130710-39
- fgf8a (fibroblast growth factor 8a): (disrupted) fgf8a<ti282a/ti282a> ZDB-PUB-081031-1; (decreased process quality) fgf8a<ti282a/ti282a> ZDB-PUB-980810-27; (disrupted) fgf8a<ti282a/ti282a> ZDB-PUB-070122-31
- jupa (junction plakoglobin a): (disrupted) AB + MO1-jupa ZDB-PUB-090106-12
- nes (nestin): (disrupted) AB + MO1-nes ZDB-PUB-100223-59
- nin (ninein (GSK3B interacting protein)): (occurrence) tg2229Tg + MO1-nin ZDB-PUB-120831-3
- pax2a (paired box 2a): (arrested) pax2a<tu29a/tu29a> ZDB-PUB-980916-3; (disrupted) pax2a<tb21/tb21> ZDB-PUB-980916-3; (decreased process quality) pax2a<tu29a/tu29a> ZDB-PUB-980810-27
- slc2a2 (solute carrier family 2 member 2): (disrupted) AB/TL + MO1-slc2a2 ZDB-PUB-141009-5; (disrupted) AB/TL + MO3-slc2a2 ZDB-PUB-141009-5
- slc48a1b (solute carrier family 48 member 1b): (disrupted) WT + MO2-slc48a1b ZDB-PUB-080422-6
- slc7a6os (solute carrier family 7 member 6 opposite strand): (disrupted) AB + MO1-slc7a6os ZDB-PUB-150325-2

Further genes annotated to more specific terms (14):
- apc (APC regulator of WNT signaling pathway)
- myh9b (myosin, heavy chain 9b, non-muscle)
- ppp1r12a (protein phosphatase 1, regulatory subunit 12A)
- grhl3 (grainyhead like transcription factor 3)
- rpl11 (ribosomal protein L11)
- myh10 (myosin, heavy chain 10, non-muscle)
- atp1a1a.1 (ATPase Na+/K+ transporting subunit alpha 1a, tandem duplicate 1)
- lamb1a (laminin subunit beta 1a)
- pals1a (protein associated with LIN7 1, MAGUK p55 family member a)
- gbx1 (gastrulation brain homeobox 1)
- cdc42se1 (CDC42 small effector 1)
- lamc1 (laminin subunit gamma 1)
- pou5f3 (POU domain, class 5, transcription factor 3)
- grhl2b (grainyhead like transcription factor 2b)
